# alcohol dehydrogenase (NADP+) activity

Organism: Gallus gallus
Source: Gene Ontology annotations
Aspect: molecular function
Evidence codes: IBA biological aspect of ancestor; IEA electronic annotation; ISS sequence or structural similarity

Catalysis of the reaction: an alcohol + NADP+ = an aldehyde or ketone + NADPH + H+.

Genes annotated directly (5):
- AKR1A1 (aldo-keto reductase family 1 member A1): enables, IEA; ISS
- AKR7A2 (aldo-keto reductase family 7, member A2 (aflatoxin aldehyde reductase)): enables, IBA
- KCNAB1 (potassium voltage-gated channel subfamily A member regulatory beta subunit 1): enables, ISS; IBA; IEA
- KCNAB2 (potassium voltage-gated channel subfamily A regulatory beta subunit 2): enables, IBA
- RDH14 (retinol dehydrogenase 14 (all-trans/9-cis/11-cis)): enables, IEA

Further genes annotated to more specific terms (12):
AKR1B1, AKR1B10, AKR1E2, CBR3, DCXR, DHRS3, DHRS4, DHRS7, LOC418170, RDH10, RDH11, RDH8L2

Identifier: GO:0008106
Synonyms: alcohol:NADP dehydrogenase activity; aldehyde reductase (NADPH) activity; NADP-aldehyde reductase activity
Parent terms: is a alcohol dehydrogenase [NAD(P)+] activity
Child terms with annotated genes: aldose reductase (NADPH) activity (5); carbonyl reductase (NADPH) activity (5); all-trans-retinol dehydrogenase (NADP+) activity (6)
